Heart valve calcification
Homo sapiens, DisGeNET, all sources

UMLS: C1142152
Class: Disease or Syndrome

Score below 0.1, mostly text-mined (7):
- BMP2 (bone morphogenetic protein 2)
- CDH11 (cadherin 11)
- IL6 (interleukin 6)
- SOX9 (SRY-box transcription factor 9)
- SPP1 (secreted phosphoprotein 1)
- TGFB1 (transforming growth factor beta 1)
- SOST (sclerostin)
